# PMC8194991-s5 Gse24519 Mi bbab197.xls-Down-Gene Symbol

Organism: Homo sapiens
Source: Enrichr library Rummagene signatures
Set type: gene sets mined from supplementary tables of open-access papers
Resource: https://rummagene.com/

Labelled down (485):
ABI2, ABRA, ACACB, ACADS, ACOT8, ACTRT3, ADAM11, ADAMTS1, ADAMTS6, ADD2, ADGRE2, ADGRE5, ADGRG1, AGBL2, AHSG, AKIP1, AKIRIN2, AKT3, ALDH5A1, ALLC, ANKRD10, ARG1, ARHGAP22, ARHGAP33, ARHGEF18,
ARHGEF2, ARMC9, ARMCX2, ARNT2, ARR3, ASCL5, ATF6, ATF6B, ATG16L2, ATP2B1, ATP6V1B1, ATP9A, ATXN2, BCKDHB, BLTP3A, BLTP3B, BOD1, BOD1L2, BOK, BPIFA1, BRSK2, BRWD1, BRWD3, BSDC1, CAD,
CADM1, CALR3, CAPRIN1, CAV1, CBX4, CCDC17, CCL7, CDC42BPG, CDH10, CDH2, CDH4, CDSN, CELSR2, CHML, CHST10, CIART, CIBAR1, CIP2A, CLTB, CMTM1, CMTM4, CNPY4, CNTN2, COLGALT2, CPED1,
CPSF6, CRHBP, CRHR1, CRNN, CRYBA2, CTSO, CTXND1, CYBB, DAAM1, DCAF4, DCAF4L1, DCAF4L2, DDX3X, DEFB118, DELE1, DERL3, DHX34, DISP2, DISP3, DNA2, DOC2A, DONSON, DRC12, DRG2, DSCAM,
DSE, DSP, DTNA, DYNC1LI2, DYRK3, DYRK4, EBF2, EDC4, EDF1, EMC2, ENTPD6, ERCC1, ETAA1, EWSR1, F10, FAM43B, FAT3, FGF20, FKBP14, FMNL2, FOXG1, FRYL, FSCN2, FXN, FZD5,
G6PD, GAB2, GAB4, GAL3ST2, GAL3ST4, GASK1A, GBP1, GBP2, GBP3, GCDH, GCNT4, GJB6, GJD2, GLI3, GLMP, GML, GNAI3, GNG7, GON4L, GPAT4, GPM6A, GPR141, GPR68, GPRASP1, GPRC5C,
GRIA4, GSG1, GTF2A2, H3C13, H3C14, H3C15, HASPIN, HDGFL3, HEATR5A, HGD, HOXA10, HOXA2, HOXA9, HOXC10, HS3ST1, HS3ST3A1, HSF1, HSPD1, IFITM1, IFITM3, IGFBP5, ILDR2, INCENP, INSL6, IPCEF1,
IQGAP1, ISG15, ISLR, ITGB8, ITGBL1, JADE2, KANSL1, KCNJ16, KCNJ4, KCNK16, KHK, KHSRP, KIF16B, KIF27, KLHL13, KLHL22, KLHL5, KREMEN2, KRT2, KRT35, LALBA, LAMA2, LBR, LCMT1, LDAF1,
LDB2, LDLRAD1, LDLRAD4, LEPR, LEPROT, LHFPL6, LINC02210-CRHR1, LOXHD1, LPAR2, LRRC3B, LRRC8C, LRRTM1, LSM14A, LSM5, LSM6, LTBR, MACC1, MAGI1, MAK, MAOA, MAP10, MAP3K10, MARCKSL1, MARS2, MBD5,
MBTPS2, MCM9, MECR, MEPE, MID2, MINDY1, MPIG6B, MTA2, MYCL, MYCLP1, MYO1B, MYOZ3, N4BP3, NAB2, NADK2, NANOS1, NDNF, NDRG4, NEU4, NFKB2, NHP2, NKAIN1, NME9, NPAS2, NPPC,
NR2C1, NR3C1, NRCAM, NRGN, NSD1, NSUN5, NSUN5P2, NUTM1, OAZ1, OLA1, OLIG2, OR14A16, OR14L1, OR2K2, OR4E2, P3H2, PAK2, PAM, PARS2, PATL1, PAX6, PCDH1, PCDHB15, PDCL, PDE1C,
PDE4DIP, PER2, PEX12, PGAP1, PHLDA3, PHLDB2, PIK3C3, PIK3R3, PIP4K2A, PKDREJ, PLEKHA8, PLEKHA8P1, PLEKHG1, PLPP2, PLXDC2, POM121, POM121B, POM121C, POP4, POP7, POU5F1, POU5F1B, PPARG, PPP1R1A, PPP1R3D,
PRDM7, PRDM9, PRELID3B, PRKACA, PRKCA, PRPF6, PRR29, PRR7, PRSS35, PRTG, PTGER3, PTH, PTPN11, PTRH1, RAB11FIP4, RAB3D, RAB7B, RACK1, RAI1, RAI2, RAMP3, RASSF8, RBM14, RBM14-RBM4, RBM43,
RBMS1, RCAN3, RDH16, REEP3, RERE, RFESD, RGS4, RHBDL2, RIC3, RINT1, RNASEH2B, RNASEL, RNF213, RNF220, RNF41, RNPC3, RPE, RPEL1, RPRD1B, RPS10, RTL6, SALL1, SCAMP3, SECISBP2, SEL1L,
SELENOP, SELL, SEPHS2, SF3A1, SFN, SIGLEC1, SIGLEC24P, SIGLECL1, SIRT6, SIX4, SLC12A4, SLC15A1, SLC25A12, SLC2A2, SLC37A2, SLC6A14, SLC6A7, SLC8A1, SLMAP, SMARCC1, SMCP, SNAPC3, SOAT2, SOD2, SOX11,
SOX8, SPAG9, SPEM1, SPINK7, SRC, SREBF2, SRF, SRI, SRRM3, SRSF1, SRSF7, SSX1, SSX2, SSX2B, SSX3, SSX4, SSX4B, SSX5, SSX6P, SSX7, SSX8P, SSX9P, STAM2, STIM2, STKLD1,
STX16, SUN1, SYCE2, SYNGR4, SYT12, TAF1, TAF13, TAF1L, TAMM41, TARS1, TAS2R10, TBC1D16, TBC1D19, TBX19, TEAD2, TECTA, TENT5C, TET1, THBD, THBS3, TMEM128, TMEM132C, TMEM175, TMEM184A, TMOD1,
TMPRSS6, TMTC1, TMTC4, TNFSF9, TNIP2, TOMM40, TRADD, TRIB1, TRIM43, TRIM43B, TRIM49, TRIM49B, TRIM49C, TRIM49D1, TRIM49D2, TRIM51, TRIM51G, TRIM64, TRIM64B, TRIM64C, TRIM67, TRIM77, TSPAN1, TSPYL1, TSPYL6,
TSTD2, UBE2H, UFM1, ULBP1, ULBP2, ULBP3, UPF2, UQCC3, USP18, USP41P, USP44, USP51, VAC14, VPS35L, VPS39, VRTN, WDR33, YTHDC2, YY1AP1, ZBTB10, ZC3H12B, ZCCHC2, ZFYVE21, ZNF268, ZNF382,
ZNF395, ZNF484, ZNF557, ZNF558, ZNF618, ZNF641, ZNF664, ZNF683, ZNF777, ZNF786

Study: PMC8194991, GSE24519
